Phenotype: Upper limb spasticity
Species: Homo sapiens
Database: Human Phenotype Ontology gene annotations
Identifier: HP:0006986
Synonyms: Spastic upper extremities; Spastic upper extremity; Spastic upper limb; Spastic upper limbs; Spasticity in upper extremities; Spasticity in upper extremity
Parent terms: is a Appendicular spasticity

Genes with this phenotype in their diseases (40):
- ACBD6 (acyl-CoA binding domain containing 6): neurodevelopmental disorder with progressive movement abnormalities (OMIM:620785, 9/22)
- ACTL6B (actin like 6B): developmental and epileptic encephalopathy, 76 (OMIM:618468)
- ALS2 (alsin Rho guanine nucleotide exchange factor ALS2): amyotrophic lateral sclerosis type 2, juvenile (OMIM:205100); Juvenile amyotrophic lateral sclerosis (ORPHA:300605, very frequent)
- ATP13A2 (ATPase cation transporting 13A2): Juvenile amyotrophic lateral sclerosis (ORPHA:300605, very frequent)
- B4GALNT1 (beta-1,4-N-acetyl-galactosaminyltransferase 1): hereditary spastic paraplegia 26 (OMIM:609195, 5/15)
- CAPN1 (calpain 1): autosomal recessive spastic paraplegia type 76 (OMIM:616907, 3/4)
- CLCN4 (Cl-/H+ antiporter 4): CLCN4-related X-linked intellectual disability syndrome (ORPHA:485350, very rare)
- CYP7B1 (cytochrome P450 family 7 subfamily B member 1): Autosomal recessive spastic paraplegia type 5A (ORPHA:100986, very rare); hereditary spastic paraplegia 5A (OMIM:270800, 2/16)
- DDHD2 (DDHD domain containing 2): hereditary spastic paraplegia 54 (OMIM:615033, 5/12)
- ERLIN1 (ER lipid raft associated 1): Juvenile amyotrophic lateral sclerosis (ORPHA:300605, very frequent)
- ERLIN2 (ER lipid raft associated 2): spastic paraplegia 18b, autosomal recessive (OMIM:611225)
- FUS (FUS DNA/RNA binding protein): Juvenile amyotrophic lateral sclerosis (ORPHA:300605, very frequent)
- GBA2 (glucosylceramidase beta 2): hereditary spastic paraplegia 46 (OMIM:614409, 5/5); Autosomal recessive spastic paraplegia type 46 (ORPHA:320391, occasional)
- GJC2 (gap junction protein gamma 2): hereditary spastic paraplegia 44 (OMIM:613206, 3/3)
- GNE (glucosamine (UDP-N-acetyl)-2-epimerase/N-acetylmannosamine kinase): Juvenile amyotrophic lateral sclerosis (ORPHA:300605, very frequent)
- GPRC5B (G protein-coupled receptor class C group 5 member B): megalencephalic leukoencephalopathy with subcortical cysts 3 (OMIM:620447, 3/3)
- HEPACAM (hepatic and glial cell adhesion molecule): megalencephalic leukoencephalopathy with subcortical cysts 2A (OMIM:613925, 4/10)
- KIF5A (kinesin family member 5A): Autosomal dominant spastic paraplegia type 10 (ORPHA:100991, very rare)
- PGBD5 (piggyBac transposable element derived 5): neurodevelopmental disorder with seizures, hypotonia, and variable spasticity (OMIM:621482, 1/1)
- PIGA (phosphatidylinositol glycan anchor biosynthesis class A): multiple congenital anomalies-hypotonia-seizures syndrome 2 (OMIM:300868)
- RARS2 (arginyl-tRNA synthetase 2, mitochondrial): pontocerebellar hypoplasia type 6 (OMIM:611523)
- RNF170 (ring finger protein 170): spastic paraplegia 85, autosomal recessive (OMIM:619686, 4/9)
- RTN2 (reticulon 2): hereditary spastic paraplegia 12 (OMIM:604805, 1/27)
- SATB1 (SATB homeobox 1): KOHLSCHUTTER-TONZ SYNDROME-LIKE (OMIM:619229, 2/25)
- SELENOI (selenoprotein I): spastic paraplegia 81, autosomal recessive (OMIM:618768, 1/4)
- SIGMAR1 (sigma receptor chaperone 1): Juvenile amyotrophic lateral sclerosis (ORPHA:300605, very frequent)
- SORD (sorbitol dehydrogenase): Juvenile amyotrophic lateral sclerosis (ORPHA:300605, very frequent)
- SPART (spartin): Troyer syndrome (OMIM:275900)
- SPG11 (SPG11 vesicle trafficking associated, spatacsin): Juvenile amyotrophic lateral sclerosis (ORPHA:300605, very frequent)
- SPTLC1 (serine palmitoyltransferase long chain base subunit 1): Juvenile amyotrophic lateral sclerosis (ORPHA:300605, very frequent)
- SPTLC2 (serine palmitoyltransferase long chain base subunit 2): Juvenile amyotrophic lateral sclerosis (ORPHA:300605, very frequent)
- SYNE1 (spectrin repeat containing nuclear envelope protein 1): Juvenile amyotrophic lateral sclerosis (ORPHA:300605, very frequent)
- TARDBP (TAR DNA binding protein): Juvenile amyotrophic lateral sclerosis (ORPHA:300605, very frequent)
- TBCD (tubulin folding cofactor D): early-onset progressive diffuse brain atrophy-microcephaly-muscle weakness-optic atrophy syndrome (OMIM:617193, 6/7)
- THOC2 (THO complex subunit 2): X-linked intellectual disability-short stature-overweight syndrome (ORPHA:457240, occasional)
- TRMT2B (tRNA methyltransferase 2B): Juvenile amyotrophic lateral sclerosis (ORPHA:300605, very frequent)
- UBAP1 (ubiquitin associated protein 1): spastic paraplegia 80, autosomal dominant (OMIM:618418, 1/30)
- UBQLN2 (ubiquilin 2): Juvenile amyotrophic lateral sclerosis (ORPHA:300605, very frequent)
- WASHC5 (WASH complex subunit 5): hereditary spastic paraplegia 8 (OMIM:603563, occasional); Autosomal dominant spastic paraplegia type 8 (ORPHA:100989, occasional)
- ZFYVE26 (zinc finger FYVE-type containing 26): Kjellin syndrome (ORPHA:100996, frequent)

Genes in whose patients this phenotype was looked for and not seen (5):
- COQ4 (coenzyme Q4): Spastic Ataxia 10, Autosomal Recessive (OMIM:620666, 0/6)
- ERLIN2 : spastic paraplegia 18a, autosomal dominant (OMIM:620512, 0/5)
- RAB3A (RAB3A, member RAS oncogene family): Spinocerebellar ataxia 52 (OMIM:621535, 0/13)
- SPG7 (SPG7 matrix AAA peptidase subunit, paraplegin): hereditary spastic paraplegia 7 (OMIM:607259, 0/3)
- TMEM63C (transmembrane protein 63C): spastic paraplegia 87, autosomal recessive (OMIM:619966, 0/5)
